# abdominal 2 ventral adult muscle precursor cell

Organism: Drosophila melanogaster
Source: FlyBase phenotype annotations (phenotypic class, or the anatomical structure affected)

Any abdominal ventral adult muscle precursor cell (FBbt:00003251) that is part of some abdominal segment 2 (FBbt:00000023).

Genes whose perturbation gives this phenotype (1):
- numb (numb): numb<1> PMID:9428422

Identifier: FBbt:00003253
Synonyms: ventral adult muscle precursor cluster abdominal 2
Parent terms: is a abdominal ventral adult muscle precursor cell; part of abdominal segment 2
